female genitalia development
Homo sapiens, Gene Ontology annotations

The process whose specific outcome is the progression of the female genitalia over time, from formation to the mature structure.

Identifier: GO:0030540
Synonyms: female genital development
Parent terms: is a genitalia development; part of female sex differentiation
Child terms with annotated genes: female genitalia morphogenesis (1); vagina development (4)
Aspect: biological process
Evidence codes: IEA electronic annotation; IMP mutant phenotype

Genes annotated directly (5):
- NPR2 (natriuretic peptide receptor 2): involved in, IEA
- SRD5A2 (steroid 5 alpha-reductase 2): involved in, IEA
- SRD5A1 (steroid 5 alpha-reductase 1): involved in, IEA
- TBX3 (T-box transcription factor 3): involved in, IMP PMID:12116211
- STRA6 (signaling receptor and transporter of retinol STRA6): involved in, IMP PMID:17273977

Further genes annotated to more specific terms (4):
RBP4, LHX1, LRP2, TACR3
